Organism: Homo sapiens
Source: Harmonizome dataset GO Biological Process Annotations
Set type: biological process
Association: gene-biological process associations from curated gene annotations
Measurement: association by literature curation

Genes (10):
ACSL3 FABP3 HTR2A HTR2B HTR2C LPCAT1 PDGFA PDGFB SLC27A1 ZP3

Gene set: regulation of phospholipid biosynthetic process
Any process that modulates the frequency, rate or extent of the chemical reactions and pathways resulting in the formation of phospholipids. (Gene Ontology, GO_0071071)
Link: http://amigo.geneontology.org/amigo/term/GO:0071071
